Organism: Mus musculus
Source: TransmiR v3, ChIP-seq

Level 1: binding at a predicted promoter (105):
mmu-mir-6374, mmu-mir-762, mmu-mir-5627, mmu-mir-706, mmu-mir-101c, mmu-mir-8091, mmu-mir-6995, mmu-mir-339, mmu-mir-6405, mmu-mir-5129, mmu-mir-6402, mmu-mir-1271, mmu-mir-6948, mmu-mir-763, mmu-mir-483, mmu-mir-1946b, mmu-mir-1956, mmu-mir-7060, mmu-mir-6922, mmu-mir-20a, mmu-mir-5126, mmu-mir-672, mmu-mir-19b-1, mmu-mir-132, mmu-mir-126a,
mmu-mir-12193, mmu-mir-9-2, mmu-mir-5620, mmu-mir-1970c, mmu-mir-701, mmu-mir-107, mmu-mir-3083b, mmu-mir-7047, mmu-mir-12194, mmu-mir-7089, mmu-mir-3474, mmu-mir-3102, mmu-mir-212, mmu-mir-6921, mmu-mir-7022, mmu-mir-1895, mmu-mir-17, mmu-mir-342, mmu-mir-6369, mmu-mir-7023, mmu-mir-12203, mmu-mir-19a, mmu-mir-18a, mmu-mir-692-2, mmu-mir-1231,
mmu-mir-7045, mmu-mir-3535, mmu-mir-5119, mmu-mir-92a-1, mmu-mir-3083, mmu-mir-5615-1, mmu-mir-5135, mmu-mir-7658, mmu-mir-1945, mmu-mir-497b, mmu-mir-12185, mmu-mir-8109, mmu-mir-3572, mmu-mir-449a, mmu-mir-12202, mmu-mir-12201, mmu-mir-7240, mmu-mir-9718, mmu-mir-6929, mmu-mir-1199, mmu-mir-7036a, mmu-mir-1191b, mmu-mir-6932, mmu-mir-1932, mmu-mir-8105,
mmu-mir-8114, mmu-mir-1901, mmu-mir-12186, mmu-mir-124-2, mmu-mir-138-2, mmu-mir-12197, mmu-mir-5100, mmu-mir-12200, mmu-mir-12206, mmu-mir-486a, mmu-mir-3081, mmu-mir-9b-3, mmu-mir-12181, mmu-mir-7012, mmu-mir-690, mmu-mir-6347, mmu-mir-449b, mmu-mir-196b, mmu-mir-12192, mmu-mir-7a-1, mmu-mir-135b, mmu-mir-6899, mmu-mir-219a-1, mmu-mir-12180, mmu-mir-7235,
mmu-mir-6906, mmu-mir-504, mmu-mir-449c, mmu-mir-203b, mmu-mir-598

Level 2: binding at a promoter supported by high-throughput data (332):
mmu-mir-3060 mmu-mir-7654 mmu-mir-7090 mmu-mir-5616 mmu-mir-7115 mmu-mir-7027 mmu-mir-7003 mmu-mir-7231 mmu-mir-8097 mmu-mir-7000 mmu-mir-6997 mmu-mir-1b mmu-mir-7659 mmu-mir-350 mmu-mir-6996 mmu-mir-7663 mmu-mir-744 mmu-let-7a-1 mmu-mir-31 mmu-mir-5046 mmu-mir-7083 mmu-mir-6975 mmu-mir-6999 mmu-mir-486b mmu-mir-6541
mmu-mir-876 mmu-mir-6963 mmu-mir-3058 mmu-mir-704 mmu-mir-6954 mmu-mir-7057 mmu-mir-7673 mmu-mir-8106 mmu-mir-7080 mmu-mir-6951 mmu-mir-7237 mmu-mir-5617 mmu-mir-6944 mmu-mir-8108 mmu-mir-7005 mmu-mir-7024 mmu-mir-193a mmu-mir-7004 mmu-mir-5709 mmu-mir-5101 mmu-mir-6976 mmu-mir-7238 mmu-mir-7019 mmu-mir-6399 mmu-mir-1927
mmu-mir-6970 mmu-mir-6989 mmu-mir-873a mmu-mir-6241 mmu-mir-1982 mmu-mir-6538 mmu-mir-7118 mmu-mir-6769b mmu-mir-15b mmu-mir-3061 mmu-mir-7075 mmu-mir-532 mmu-mir-7687 mmu-mir-186 mmu-mir-3473f mmu-mir-1192 mmu-mir-26a-2 mmu-mir-7015 mmu-mir-3076 mmu-mir-6936 mmu-mir-1843a mmu-mir-7042 mmu-mir-148a mmu-mir-6901 mmu-mir-7117
mmu-mir-340 mmu-mir-6896 mmu-mir-1948 mmu-mir-1930 mmu-mir-3618 mmu-mir-5125 mmu-mir-1936 mmu-mir-3075 mmu-mir-6919 mmu-mir-6384 mmu-mir-6952 mmu-mir-375 mmu-mir-7666 mmu-mir-346 mmu-mir-30c-1 mmu-mir-721 mmu-mir-7073 mmu-mir-6986 mmu-mir-16-1 mmu-mir-6967-2 mmu-mir-15a mmu-mir-2861 mmu-mir-7030 mmu-mir-3960 mmu-mir-7018
mmu-mir-34b mmu-mir-8094 mmu-mir-6943 mmu-mir-1962 mmu-mir-6994 mmu-mir-8101 mmu-mir-32 mmu-mir-7029 mmu-mir-218-2 mmu-mir-1931 mmu-mir-1892 mmu-mir-7116 mmu-mir-1907 mmu-let-7f-1 mmu-mir-6965 mmu-mir-8107 mmu-mir-5133 mmu-mir-103-2 mmu-mir-326 mmu-mir-1957a mmu-mir-7087 mmu-mir-6939 mmu-mir-7674 mmu-mir-1306 mmu-mir-7653
mmu-mir-3094 mmu-mir-26b mmu-mir-1929 mmu-mir-3077 mmu-mir-7657 mmu-mir-1981 mmu-mir-7227 mmu-mir-6931 mmu-mir-6988 mmu-mir-3473e mmu-mir-5623 mmu-mir-5134 mmu-mir-128-1 mmu-mir-7055 mmu-mir-6998 mmu-let-7g mmu-mir-6898 mmu-mir-30e mmu-mir-7243 mmu-mir-181c mmu-mir-7081 mmu-mir-345 mmu-mir-153 mmu-mir-500 mmu-mir-760
mmu-mir-7008 mmu-mir-6930 mmu-mir-151 mmu-mir-152 mmu-mir-8102 mmu-mir-5619 mmu-mir-7026 mmu-mir-30d mmu-mir-6910 mmu-let-7b mmu-mir-3108 mmu-mir-101b mmu-mir-1902 mmu-mir-5128 mmu-mir-7226 mmu-mir-1967 mmu-mir-155 mmu-mir-7077 mmu-mir-705 mmu-mir-365-1 mmu-mir-3084-2 mmu-mir-1291 mmu-mir-9-3 mmu-mir-362 mmu-mir-7667
mmu-mir-219c mmu-mir-7038 mmu-mir-1968 mmu-mir-6539 mmu-let-7c-2 mmu-mir-687 mmu-mir-6926 mmu-mir-8112 mmu-mir-7068 mmu-mir-7063 mmu-mir-6925 mmu-mir-7212 mmu-mir-26a-1 mmu-mir-3104 mmu-mir-207 mmu-mir-3547 mmu-mir-33 mmu-mir-7039 mmu-mir-7017 mmu-mir-6911 mmu-mir-343 mmu-mir-5131 mmu-mir-8098 mmu-mir-7033 mmu-mir-16-2
mmu-mir-335 mmu-mir-7652 mmu-mir-7236 mmu-mir-7647 mmu-mir-181d mmu-mir-1933 mmu-mir-7032 mmu-mir-1247 mmu-mir-455 mmu-mir-5098 mmu-mir-1966 mmu-mir-124-3 mmu-mir-140 mmu-mir-505 mmu-mir-21b mmu-mir-29c mmu-mir-29b-2 mmu-mir-7036b mmu-mir-3067 mmu-mir-7006 mmu-mir-185 mmu-mir-27a mmu-mir-30c-2 mmu-mir-877 mmu-mir-6990
mmu-mir-1190 mmu-mir-7662 mmu-mir-6934 mmu-mir-6407 mmu-mir-7021 mmu-mir-6967-1 mmu-mir-23a mmu-mir-7651 mmu-mir-6991 mmu-mir-6387 mmu-mir-7677 mmu-mir-8104 mmu-mir-879 mmu-mir-7065 mmu-mir-6915 mmu-mir-6941 mmu-mir-5624 mmu-mir-692-1 mmu-mir-6968 mmu-mir-6964 mmu-mir-3106 mmu-mir-1893 mmu-mir-7041 mmu-mir-7655 mmu-mir-7061
mmu-mir-7056 mmu-mir-5130 mmu-mir-5710 mmu-mir-6927 mmu-mir-1938 mmu-mir-331 mmu-mir-1898 mmu-mir-188 mmu-mir-3569 mmu-mir-6900 mmu-mir-7675 mmu-mir-10b mmu-mir-6977 mmu-mir-6914 mmu-mir-7074 mmu-mir-6973b mmu-mir-1249 mmu-mir-1943 mmu-mir-7031 mmu-mir-7650 mmu-mir-5618 mmu-mir-6959 mmu-mir-6993 mmu-mir-3087 mmu-mir-6920
mmu-mir-101a mmu-let-7i mmu-mir-34c mmu-mir-3082 mmu-mir-6391 mmu-mir-3095 mmu-mir-7079 mmu-mir-6933 mmu-mir-6979 mmu-mir-1947 mmu-mir-717 mmu-mir-546 mmu-mir-1942 mmu-mir-491 mmu-mir-7672 mmu-mir-7669 mmu-mir-5113 mmu-mir-6335 mmu-mir-3069 mmu-mir-6945 mmu-mir-7054 mmu-mir-501 mmu-mir-338 mmu-mir-6353 mmu-mir-28a
mmu-mir-6962 mmu-mir-7224 mmu-mir-3097 mmu-mir-24-2 mmu-mir-5123 mmu-mir-7670 mmu-mir-6940 mmu-mir-719 mmu-mir-193b mmu-mir-551b mmu-mir-6956 mmu-mir-149 mmu-mir-7078 mmu-mir-7071 mmu-mir-7648 mmu-mir-3092 mmu-mir-6904 mmu-mir-103-1 mmu-mir-203 mmu-mir-1955 mmu-mir-5106 mmu-mir-6971 mmu-mir-7578 mmu-mir-6955 mmu-mir-574
mmu-mir-30a mmu-mir-1843b mmu-mir-6403 mmu-mir-7044 mmu-mir-709 mmu-mir-6935 mmu-let-7d

Transcription factor: Rec8 (REC8 meiotic recombination protein)
